Organism: Mus musculus
Source: MSigDB 2026.2.Mm, Mammalian Phenotype Ontology

Members (8):
Sertad2 Mc3r Ccdc92 Mir485 Pck1 Mogat2 Crtc3 Lrp6

Set: MP_ABNORMAL_BROWN_FAT_CELL_NUMBER
anomaly in the number of fat cells from the thermogenic form of adipose tissue
Exact source: MP:0009126
